Sphecius speciosus: curated Gene Ontology annotations
Source: UniProt-GOA
Evidence codes: IDA direct assay

extracellular region (cellular component, GO:0005576)
- C0HKX6 (Apidaecin A): located in, IDA (part of hemolymph) PMID:7929322
- C0HKX7 (Apidaecin P): located in, IDA (part of hemolymph) PMID:7929322

defense response to Gram-negative bacterium (biological process, GO:0050829)
- C0HKX6: involved in, IDA PMID:7929322
- C0HKX7: involved in, IDA PMID:7929322
